Schwann cells, Muscle
Homo sapiens, ScType database

Tissue: Muscle

Expressed markers (15):
- MPZ (myelin protein zero)
- BCAN (brevican)
- SPMIP5 (sperm microtubule inner protein 5)
- MAG (myelin associated glycoprotein)
- COL20A1 (collagen type XX alpha 1 chain)
- C2orf72 (chromosome 2 open reading frame 72)
- RP11-946L20.2
- PTPRZ1 (protein tyrosine phosphatase receptor type Z1)
- GFRA3 (GDNF family receptor alpha 3)
- KCNC2 (potassium voltage-gated channel subfamily C member 2)
- UGT8 (UDP glycosyltransferase 8)
- LINC01037 (long independently transcribed non-coding RNA 1037)
- POU3F1 (POU class 3 homeobox 1)
- SOX10 (SRY-box transcription factor 10)
- PMP2 (peripheral myelin protein 2)
